cellular response to alkaloid
Rattus norvegicus, Gene Ontology annotations

Any process that results in a change in state or activity of a cell (in terms of movement, secretion, enzyme production, gene expression, etc.) as a result of an alkaloid stimulus. Alkaloids are a large group of nitrogenous substances found in naturally in plants, many of which have extracts that are pharmacologically active.

Identifier: GO:0071312
Parent terms: is a response to alkaloid; is a cellular response to nitrogen compound
Child terms with annotated genes: cellular response to caffeine (13); cellular response to cocaine (11); cellular response to isoquinoline alkaloid (11); cellular response to staurosporine (6); cellular response to camptothecin (6)
Aspect: biological process
Evidence codes: IBA biological aspect of ancestor; IEP expression pattern; IMP mutant phenotype; ISO sequence orthology; ISS sequence or structural similarity

Genes annotated directly (12):
- Trpv1 (transient receptor potential cation channel, subfamily V, member 1): involved in, IMP PMID:17582331
- Icam1 (intercellular adhesion molecule 1): involved in, IEP PMID:20674665
- Mdm2 (MDM2 proto-oncogene): involved in, IEP PMID:19136059
- Star (steroidogenic acute regulatory protein): involved in, IEP PMID:19639602
- Th (tyrosine hydroxylase): involved in, IEP PMID:18696327
- Rad51 (RAD51 recombinase): acts upstream of or within, ISO
- Htr1b (5-hydroxytryptamine receptor 1B): involved in, ISS; ISO
- Ddc (dopa decarboxylase): involved in, IEP PMID:18696327
- Abcb1a (ATP binding cassette subfamily B member 1A): involved in, IEP PMID:20410605
- Mmp1 (matrix metallopeptidase 1): involved in, IEP PMID:21108488
- Bcl2l1 (Bcl2-like 1): acts upstream of or within, ISO
- Ppp1r1b (protein phosphatase 1, regulatory (inhibitor) subunit 1B): involved in, IBA

Further genes annotated to more specific terms (45):
Acod1, Adcy8, Aif1, Atg7, Blm, Cacna1s, Casp3, Casp6, Casp7, Casq2, Ccl5, Ccna2, Chek1, Comt, Cpe, Crh, Crhbp, Egr1, Ehmt2, Fancb, Gstm2, Gstm7, Kcnj6, Mecp2, Nedd8,
Oprm1, Plau, Ppargc1a, Ppp1r9b, Ptk2, Recql5, RT1-Bb, Ryr1, Ryr2, Selenon, Slc1a1, Slc1a2, Slc1a3, Slc34a1, Slc8a1, Spidr, Tgm2, Tmem38a, Tmem38b, Trpa1
